# SP7 (Sp7 transcription factor)

Organism: Homo sapiens
Source: ChEA3 tissue library, brain
Content: genes co-expressed with the factor in samples of this tissue

Co-expressed genes (300):
NUDT19P4, KRT18P9, RP11-263I1.1, RP11-536L3.4, RPL7AP12, RPS24P1, MTCO1P55, TPMTP4, RP11-383F6.1, RP11-798K23.3, CFL1P7, RP11-566K19.8, KRT78, CD80, AC074375.1, SPDYE14, MED15P1, PRELID3BP5, RP11-12N13.1, KRT8P35, RP11-439I14.1, TRAPPC2P2, CDX1, CCDC78, RP11-93L14.1,
AQP12A, RP3-340H11.2, RP11-372K20.1, AC109638.1, DDX43P2, BSNDP3, DUX4L33, KRT18P32, KRT71, KRT18P51, KRT18P58, CDH16, OR56B4, RP11-797J4.1, HMGN1P26, LAP3P1, FOXD3, PRB3, BTRC, RP11-15H7.2, EGFLAM, SEL1L2, RP11-719L21.1, AC096582.8, OLFM5P,
PTCHD3, ENTPD8, CLEC19A, VAX1, RP11-351I21.7, RP11-355I22.8, OR2A20P, IL9RP3, PPP1R11P1, SPO11, ATP6V1G1P2, AC013410.1, LIM2, RPL7P42, EFHC2, TMEM238L, BBS12, PGR, NDUFA5P5, KB-1562D12.3, RP11-25J3.2, TNFRSF8, RP11-119H12.5, VDAC1P13, RPLP0P7,
RPL36P4, KRT18P34, NFATC2, ALX3, CYP4F32P, PRSS45P, RP11-356I18.1, PFN1P6, C6orf58, MOV10, RPS15AP18, SLC5A6, RAX, HMGN2P47, RP11-527L4.9, GAPDHP32, ST7, HSP90AB1, TNNI3K, PAMR1, RP11-546B8.1, ENO1, RP4-595K12.1, RP6-24A23.6, SLCO6A1,
NPR2, CBX3P2, FREY1, UBE3D, SERPINA5, FOXQ1, RP11-537I16.2, RPL36AP53, CSNK1G1, ZNF280B, NR6A1, AC098592.6, GAS2L1P2, SNRPFP1, STEAP1B, TMCC3, ZGRF1, RP11-728L1.1, LYPLA2P2, FOLR1, SHISA2, RP11-514P8.7, CCNHP1, GLIS1, RP11-573M3.3,
RP11-696L21.2, RSPO3, GOLGA6L2, RP11-23J18.1, RPL7P61, GALNT12, VWDE, RUMY4, LRRIQ3, CCKBR, YPEL5P2, CALCR, BCLAF1P2, ROR1, VEGFC, EEF1A1P36, KCNQ4, DMBT1L1, XCL2, USP9YP5, RP11-359H3.1, ZNF564, GCNT2P1, CCT4, IGHVIII-13-1,
AL357140.1, CYP4A22, FIBCD1, ARSL, PTER, RPS10P21, TAS2R46, AC009133.22, TPRA1, COLGALT2, RPSAP24, RP11-411B10.8, RP11-572H4.1, COG6, RP11-553K23.2, RTN4IP1, NBPF6, FTLP2, AZIN2, ANKRD18EP, BTF3P12, RPSA2, AL022344.2, SET, RP11-460E7.9,
MAK16, PRY2, CNPY4, CLDN23, PSMC1P13, TBC1D3D, RDM1, PIK3CB, LARP4, RP11-305A4.5, GS1-259H13.13, ZNF114P1, SYS1, KLHL31, KRT18P22, IGKV3OR22-2, RP11-136H13.2, GCH1, FOXRED1, IGKV2OR2-7, IGKV2OR2-7D, SCRN2, IGKV2OR2-1, IGHV6-1, PTPRE,
RPL23P4, RD3, SNX25P1, RP5-862P8.2, SPDYE12, GOLGA2P8, RPL23AP96, TUBA5P, RPSAP40, SYS1-DBNDD2, MMP25, RP11-124G5.1, C3orf52, RPS16P9, RP11-85G20.2, RP11-162G10.1, RP11-390F4.2, UBQLN4, NDOR1, BRD3, SERPINH1P1, RP11-368M16.10, RP11-265D19.7, GSTM3P1, G3BP1,
RP11-543P15.1, SLC25A5P1, RP11-10L12.2, CASP16P, RP11-177N22.2, MTND6P33, CD52, AC006026.9, NT5DC1, SHANK2, ARMCX6, CERS3, ZNF569, BORCS7-ASMT, RP11-114M5.3, UBXN8, RP11-533K11.1, CRYZ, EIF4EP2, PSAT1P1, OVOL2, RP1-305B16.3, MUC12, GTF2H2C_2, RP11-569G9.7,
YPEL2, GAPDHP76, CTD-2501B8.1, RP11-599J14.2, RP4-597J3.1, RPS6KA1, LL0XNC01-116E7.1, LDHB, TSPY14P, OTX2, NLRX1, HSP90AA6P, MTND5P33, AC144838.3, TRBV20OR9-2, TXNP6, KLHL17, LXN, RBM24, PLD2, HMGN2P36, TECTA, SETP17, HNRNPCL2, HSPE1P3,
RP11-1217F2.22, GPR143, CACYBPP3, RP11-355K23B.1, P4HA1, NEK2P4, MFAP2, HAPLN4, ARF6, NOS2, RP1-290I10.2, MAGT1, CTB-23I7.3, RP11-654E17.2, BNIP3P5, NAA80, RPL17P37, B4GALNT3, GPAT3, RP11-217O12.1, PDCD5P2, RP11-548K23.11, IPO4, PCNP, RPA1
